# retinitis pigmentosa 95

Organism: Homo sapiens
Source: Rat Genome Database disease ontology annotations
Evidence codes: IAGP association of genotype and phenotype

A retinitis pigmentosa characterized by pale optic discs, attenuation of retinal vessels, and atrophy of the retinal pigment epithelium with bone-spicule pigmentation that has material basis in homozygous or compound heterozygous mutation in the RAX2 gene on chromosome 19p13.

Genes annotated directly (1):
- RAX2 (retina and anterior neural fold homeobox 2): IAGP from ClinVar; IAGP from OMIM; IAGP from ClinVar PMID:28492532

Identifier: DOID:0061112
Synonyms: RP95
Parent terms: is a autosomal recessive disease; is a retinitis pigmentosa
